Organism: Homo sapiens
Source: DSigDB
Evidence: kinase inhibitor profiling, RBC panel

Targets (83):
- AURKB (aurora kinase B): 9.52% of control activity at 0.5uM
- BRSK1 (BR serine/threonine kinase 1): 14.81% of control activity at 0.5uM
- BRSK2 (BR serine/threonine kinase 2): 13.56% of control activity at 0.5uM
- CAMK2A (calcium/calmodulin dependent protein kinase II alpha): 2.84% of control activity at 0.5uM
- CAMK2B (calcium/calmodulin dependent protein kinase II beta): 9.85% of control activity at 0.5uM
- CAMK2D (calcium/calmodulin dependent protein kinase II delta): 7.03% of control activity at 0.5uM
- CAMK2G (calcium/calmodulin dependent protein kinase II gamma): 8.36% of control activity at 0.5uM
- CAMKK2 (calcium/calmodulin dependent protein kinase kinase 2): 7.93% of control activity at 0.5uM
- CDK4 (cyclin dependent kinase 4): 11.18% of control activity at 0.5uM
- CDK6 (cyclin dependent kinase 6): 6.06% of control activity at 0.5uM
- CDK9 (cyclin dependent kinase 9): 8.52% of control activity at 0.5uM
- CHEK1 (checkpoint kinase 1): 3.63% of control activity at 0.5uM
- CHEK2 (checkpoint kinase 2): 13.0% of control activity at 0.5uM
- CSNK2A2 (casein kinase 2 alpha 2): 4.47% of control activity at 0.5uM
- DYRK1A (dual specificity tyrosine phosphorylation regulated kinase 1A): 8.74% of control activity at 0.5uM
- DYRK1B (dual specificity tyrosine phosphorylation regulated kinase 1B): 3.15% of control activity at 0.5uM
- DYRK2 (dual specificity tyrosine phosphorylation regulated kinase 2): 5.94% of control activity at 0.5uM
- FER (FER tyrosine kinase): 5.39% of control activity at 0.5uM
- FLT1 (fms related receptor tyrosine kinase 1): 13.31% of control activity at 0.5uM
- FLT3 (fms related receptor tyrosine kinase 3): 0.19% of control activity at 0.5uM
- FLT4 (fms related receptor tyrosine kinase 4): 4.97% of control activity at 0.5uM
- GSK3A (glycogen synthase kinase 3 alpha): 2.19% of control activity at 0.5uM
- GSK3B (glycogen synthase kinase 3 beta): 4.6% of control activity at 0.5uM
- INSRR (insulin receptor related receptor): 7.16% of control activity at 0.5uM
- IRAK4 (interleukin 1 receptor associated kinase 4): 14.04% of control activity at 0.5uM
- ITK (IL2 inducible T cell kinase): 8.29% of control activity at 0.5uM
- JAK2 (Janus kinase 2): 14.19% of control activity at 0.5uM
- JAK3 (Janus kinase 3): 1.87% of control activity at 0.5uM
- KDR (kinase insert domain receptor): 4.55% of control activity at 0.5uM
- LRRK2 (leucine rich repeat kinase 2): 1.91% of control activity at 0.5uM
- MAP3K10 (mitogen-activated protein kinase kinase kinase 10): 2.66% of control activity at 0.5uM
- MAP3K11 (mitogen-activated protein kinase kinase kinase 11): 1.37% of control activity at 0.5uM
- MAP3K2 (mitogen-activated protein kinase kinase kinase 2): 13.97% of control activity at 0.5uM
- MAP3K7 (mitogen-activated protein kinase kinase kinase 7): 6.06% of control activity at 0.5uM
- MAP3K9 (mitogen-activated protein kinase kinase kinase 9): 8.72% of control activity at 0.5uM
- MAP4K2 (mitogen-activated protein kinase kinase kinase kinase 2): 3.75% of control activity at 0.5uM
- MAP4K4 (mitogen-activated protein kinase kinase kinase kinase 4): 0.99% of control activity at 0.5uM
- MAP4K5 (mitogen-activated protein kinase kinase kinase kinase 5): 2.69% of control activity at 0.5uM
- MARK1 (microtubule affinity regulating kinase 1): 10.43% of control activity at 0.5uM
- MARK2 (microtubule affinity regulating kinase 2): 4.88% of control activity at 0.5uM
- MARK3 (microtubule affinity regulating kinase 3): 8.53% of control activity at 0.5uM
- MARK4 (microtubule affinity regulating kinase 4): 5.31% of control activity at 0.5uM
- MELK (maternal embryonic leucine zipper kinase): 7.13% of control activity at 0.5uM
- MERTK (MER proto-oncogene, tyrosine kinase): 13.63% of control activity at 0.5uM
- MINK1 (misshapen like kinase 1): 0.9% of control activity at 0.5uM
- MKNK2 (MAPK interacting serine/threonine kinase 2): 9.71% of control activity at 0.5uM
- MYLK (myosin light chain kinase): 4.01% of control activity at 0.5uM
- MYLK2 (myosin light chain kinase 2): 7.76% of control activity at 0.5uM
- NTRK1 (neurotrophic receptor tyrosine kinase 1): 4.98% of control activity at 0.5uM
- NTRK2 (neurotrophic receptor tyrosine kinase 2): 6.87% of control activity at 0.5uM
- NTRK3 (neurotrophic receptor tyrosine kinase 3): 1.41% of control activity at 0.5uM
- NUAK1 (NUAK family kinase 1): 2.09% of control activity at 0.5uM
- PDK1 (pyruvate dehydrogenase kinase 1): 10.62% of control activity at 0.5uM
- PHKG1 (phosphorylase kinase catalytic subunit gamma 1): 2.75% of control activity at 0.5uM
- PIM1 (Pim-1 proto-oncogene, serine/threonine kinase): 0.44% of control activity at 0.5uM
- PIM2 (Pim-2 proto-oncogene, serine/threonine kinase): 1.86% of control activity at 0.5uM
- PIM3 (Pim-3 proto-oncogene, serine/threonine kinase): 0.24% of control activity at 0.5uM
- PKN1 (protein kinase N1): 2.68% of control activity at 0.5uM
- PRKCA (protein kinase C alpha): 13.94% of control activity at 0.5uM
- PRKCB (protein kinase C beta): 6.42% of control activity at 0.5uM
- PRKD1 (protein kinase D1): 1.89% of control activity at 0.5uM
- PRKD2 (protein kinase D2): 2.02% of control activity at 0.5uM
- PRKD3 (protein kinase D3): -0.05% of control activity at 0.5uM
- PRKG2 (protein kinase cGMP-dependent 2): 6.01% of control activity at 0.5uM
- RET (ret proto-oncogene): 3.21% of control activity at 0.5uM
- ROS1 (ROS proto-oncogene 1, receptor tyrosine kinase): 1.6% of control activity at 0.5uM
- RPS6KA1 (ribosomal protein S6 kinase A1): 1.58% of control activity at 0.5uM
- RPS6KA2 (ribosomal protein S6 kinase A2): 1.33% of control activity at 0.5uM
- RPS6KA3 (ribosomal protein S6 kinase A3): 2.35% of control activity at 0.5uM
- RPS6KA4 (ribosomal protein S6 kinase A4): 12.36% of control activity at 0.5uM
- RPS6KA5 (ribosomal protein S6 kinase A5): 9.88% of control activity at 0.5uM
- RPS6KA6 (ribosomal protein S6 kinase A6): 1.08% of control activity at 0.5uM
- RPS6KB1 (ribosomal protein S6 kinase B1): 2.38% of control activity at 0.5uM
- STK10 (serine/threonine kinase 10): 9.25% of control activity at 0.5uM
- STK17A (serine/threonine kinase 17a): 8.65% of control activity at 0.5uM
- STK24 (serine/threonine kinase 24): 14.25% of control activity at 0.5uM
- STK3 (serine/threonine kinase 3): 3.22% of control activity at 0.5uM
- STK33 (serine/threonine kinase 33): 12.73% of control activity at 0.5uM
- STK4 (serine/threonine kinase 4): 3.56% of control activity at 0.5uM
- TBK1 (TANK binding kinase 1): 7.4% of control activity at 0.5uM
- TLK2 (tousled like kinase 2): 14.11% of control activity at 0.5uM
- TNK2 (tyrosine kinase non receptor 2): 2.39% of control activity at 0.5uM
- TYK2 (tyrosine kinase 2): 4.32% of control activity at 0.5uM

Compound: SB 218078
